TRIM21
Homo sapiens, Harmonizome dataset Hub Proteins Protein-Protein Interactions

tripartite motif containing 21. This gene encodes a member of the tripartite motif (TRIM) family. The TRIM motif includes three zinc-binding domains, a RING, a B-box type 1 and a B-box type 2, and a coiled-coil region. The encoded protein is part of the RoSSA ribonucleoprotein, which includes a single polypeptide and one of four small RNA molecules. The RoSSA particle localizes to both the cytoplasm and the nucleus. RoSSA interacts with autoantigens in patients with Sjogren syndrome and systemic lupus erythematosus. Alternatively spliced transcript variants for this gene have been described but the full-length nature of only one has been determined. [provided by RefSeq, Jul 2008] (NCBI Entrez Gene Database, 6737)

Link: http://www.ncbi.nlm.nih.gov/gene/6737
Set type: hub protein
Association: protein-hub protein associations from aggregated protein-protein interaction data
Measurement: association by data aggregation

Genes (926):
AANAT, AAR2, AASDHPPT, AAT1, AAT2, AATF, ABCA1, ABCC1, ABCC10, ABCC3, ABCC4, ABCC8, ABCF1, ACADS, ACE2, ACO1, ACSL5, ACTL6A, ACTR5, ACTR6, ACTR8, ACVR1, ACVRL1, ADARB1, ADH1C,
ADH4, ADH6, ADIPOQ, ADIRF, AFG1L, AGTPBP1, AHSA1, AHSA2P, AIM2, ALG1, ALG11, ALG12, ALG13, ALG14, ALG3, ALG5, AMN1, ANAPC4, ANAPC5, ANGPTL6, ANK1, ANO1, APEX2, APOBEC3G, AQP9,
ARF1, ARF4, ARFRP1, ARG1, ARG2, ARIH1, ARL1, ARL3, ARMC8, ARPC1A, ARRB1, ART5, ASCL1, ATAD5, ATF1, ATF2, ATG12, ATG13, ATG14, ATG3, ATG5, ATG9A, ATM, ATP2C1, ATP6V1F,
ATPAF1, ATPAF2, ATR, ATRX, AURKB, AVL9, AZF1, BDH1, BDH2, BDP1, BRF1, BTS1, BUB1, BUB1B, BUD13, BYSL, CA1, CA2, CA6, CACNA1A, CACNB3, CAP2, CBR1, CCA1, CCL1,
CCN4, CCNK, CCR4, CCT2, CCT3, CCT4, CCT5, CCT6A, CCT8, CD151, CD1A, CD226, CD40LG, CDC16, CDC26, CDC34, CDC37, CDC40, CDC42, CDC5L, CDC7, CDC73, CDH1, CDH17, CDK9,
CDKN1B, CEBPZ, CETN3, CFDP1, CHCHD4, CHD1, CHEK1, CHEK2, CHMP5, CHTF18, CHTF8, CIAPIN1, CKS1B, CLC, CLCN1, CLN3, CLP1, CLPB, CMC1, CMKLR2, CNA1, CNDP2, CNOT3, CNTNAP1, COA3,
COG4, COG5, COG6, COG7, COG8, COP1, COQ2, COQ9, COX15, CPA1, CSE1L, CST6, CST9, CTDSP1, CTDSPL, CTH, CTR9, CUL3, CWC22, CWC25, CWC27, CWH43, CYLD, CYP19A1, CYTH1,
DAD1, DBF4, DCLRE1A, DCP2, DCPS, DDI2, DDIT4, DDR2, DDX23, DDX39A, DDX46, DDX52, DEFA1, DENND2B, DES, DHODH, DHX15, DHX16, DHX38, DHX8, DIAPH3, DIDO1, DIS3, DLX3, DMAP1,
DNAI7, DNAJA2, DNAJB1, DNAJB9, DNAJC21, DNM1, DOT1L, DPH1, DPH2, DPH3, DPH5, DSCC1, DSN1, DUS2, DUS3L, DUSP11, EAF1, EARS2, ECI1, ECI2, ECM2, EDC3, EEF1A1, EFNB1, EFTUD2,
EGFR, EHD3, EIF1, EIF2AK4, EIF3A, EIF3B, ELAC2, ELF1, ELP1, ELP3, ELP4, ELP6, EMC8, ENG, ENO1, ENO2, ENPP2, EPC1, EPHA3, ERCC1, ESF1, ESRRG, ETNK1, EXO1, EXOC4,
EXOSC2, EXOSC4, EXOSC5, EXOSC6, EXOSC8, EXOSC9, EYA1, FA2H, FAM43A, FAR1, FAS, FASTKD4, FAU, FBP1, FBXO43, FBXW7, FEN1, FHL1, FIG4, FKBP5, FMO1, FOSL1, FOSL2, FOXG1, FOXO1,
FPR1, FPR2, FPR3, FRS2, FTH1, FURIN, FUT2, GALK1, GAS5, GATB, GBP2, GCN1, GDE1, GDF6, GEMIN7, GET3, GET4, GFM1, GGA1, GGA2, GID4, GLI2, GLRX, GLRX2, GLRX5,
GLUD1, GNLY, GPAT3, GPD2, GPDS1, GPHA2, GPR65, GPT, GPT2, GRIA1, GRID2, GSG1, GSX1, GTF2H3, GUK1, HAP1, HAS1, HAT1, HBS1L, HEATR1, HES1, HEXIM1, HEYL, HFM1, HIF1A,
HIKESHI, HIP1, HIPK3, HIRA, HK1, HK2, HLA-DPB2, HMBOX1, HPSE, HPSE2, HSD11B2, HSPBP1, IDH2, IDI1, IDSP1, IGF2BP2, IGKV1OR2-108, IL2RG, INHCAP, INO80, INO80B, INO80C, INSL5, IPO5, IRF6,
ISCA1, ISM1, IST1, ISYNA1, ITC1, ITGA2B, ITGAM, ITPR1, KCNA1, KCNH2, KCNH7, KCNJ4, KCNJ6, KIF23, KIN, KLK8, KRI1, KTI12, L1RE1, LAP3, LCMT2, LEO1, LEPROT, LGALS1, LGALS3,
LPIN3, LRRN2, LSG1, LSM1, LSM12, LSM2, LSM3, LSM4, LSM6, LSM8, LSP1, LUC7L, MAF1, MAP2, MAP2K1, MAP3K5, MASP1, MATR3, MAU2, MBD5, MBOAT7, MCM10, MCM2, MCM3, MCM4,
MCM5, MDH2, MEAF6, MED1, MED14, MED21, MED7, MED8, MEF2A, METTL1, MGR1, MIS12, MKS1, MLC1, MLH1, MLST8, MMP3, MMS19, MNAT1, MOCS3, MOGS, MON2, MORF4, MORF4L1, MPEG1,
MRE11, MRGBP, MRPL11, MRPL24, MRPL28, MRPL33, MRPL50, MRPS28, MRPS35, MRPS5, MRS2, MRT4, MSH2, MSI1, MSL1, MSMO1, MSS51, MT1XP1, MTF1, MTFMT, MTG2, MTREX, MUS81, MYO5A, NAA25,
NAA80, NAB2, NABP1, NAF1, NAT1, NCAPG, NCBP1, NCBP2, NCKAP1, NCOA1, NCOA4, NDC80, NDE1, NDEL1, NDST1, NECTIN1, NEDD9, NET1, NFATC2IP, NFS1, NFYB, NFYC, NGDN, NGLY1, NIP7,
NLRP10, NLRP12, NMT1, NOB1, NOL6, NOM1, NOP14, NOP2, NOP58, NOTCH1, NPC2, NPR1, NPR2, NQO1, NR0B2, NR4A2, NRDC, NRG1, NRG2, NSG2, NSL1, NSMCE2, NSMCE3, NTHL1, NUDT1,
NUDT10, NUP107, NUP133, NUP188, NUP35, NXF1, OCA2, OGFOD1, OGG1, OLA1, OMA1, OPA1, ORC1, ORC2, ORC4, ORC5, ORC6, ORM1, OSGEP, OSGEPL1, OTUB1, OTUB2, PAF1, PAICS, PAK1,
PAN3, PANX1, PCK1, PCM1, PDCD1, PDCD11, PDIA2, PDSS1, PDX1, PEBP1, PEX14, PEX5, PEX7, PFDN1, PFKFB3, PFKM, PGA3, PGAP3, PGK1, PGM1, PHA2A, PIGC, PIGG, PIK3C3, PIKFYVE,
PIM1, PITX2, PKDCC, PKN1, PKP1, PLCG1, PLEKHB1, PLRG1, PNRC1, POLH, POLR1G, POLR1H, POLR2A, POLR2B, POLR2C, POLR2H, POLR2I, POP1, PPAN, PPIP5K1, PPP1R7, PPP3R1, PPP4R3B, PPR1, PPT1,
PRB1, PRC1, PREB, PROKR1, PRP4K, PRPF18, PRPF19, PRPF3, PRPF31, PRPF38A, PRPF40A, PRPF6, PRPF8, PRRC2A, PSD, PSD2, PSMC1, PSMC4, PSMD11, PSMD12, PSMD13, PSMD14, PSMD3, PSMD4, PSMD6,
PSMD7, PSMD9, PSMG2, PSPC1, PTBP3, PTH2, PTK2, PTK2B, PTPN13, PUM3, PUS7, PWP1, PWP2, PYCARD, PYCR1, RABAC1, RABIF, RAD1, RAD17, RAD18, RAD21, RAD50, RAD51, RAD54B, RAD9A,
RAI1, RAP1GDS1, RASL10B, RAX2, RB1CC1, RBBP8, RBFOX2, RBPJ, RCC1, RCN1, REG1A, RET, REV3L, REXO2, REXO4, RFC1, RFC2, RFC5, RFX1, RGP1, RIC1, RIF1, RIMS1, RIMS4, RIT1,
RMD1, RMI1, RMND5A, RNASE1, RNF113A, RNF20, RNR2, RNR4, RO60, ROM1, RPA1, RPA2, RPF1, RPF2, RPH3AL, RPL13, RPL23A, RPL3, RPL30, RPL7AP7, RPLP1, RPN1, RPN2, RPS27A, RPS3,
RPS6KA5, RPTOR, RRAGC, RRN3, RRP12, RRP36, RRP8, RRP9, RSPH1, RTN1, RTN4R, RUNX1, RUVBL1, RUVBL2, RYBP, SACM1L, SAE1, SAMM50, SAP30, SART1, SCARA3, SCN4A, SDHC, SEC13, SEC24B,
SEC63, SELENOI, SEM1, SENP3, SEPHS1, SEPHS2, SEPTIN7, SERPINA5, SERPINH1, SETD2, SF3A1, SF3B1, SF3B2, SF3B4, SFI1, SGMS1, SGO1, SH2D3A, SHC1, SHQ1, SIM1, SIN3A, SIRT2, SKIC2, SKIC3,
SLA, SLC12A7, SLC13A4, SLC15A3, SLC17A1, SLC1A2, SLC29A2, SLC39A1, SLC39A2, SLC45A2, SLC5A5, SLC6A1, SLC6A12, SLC6A3, SLU7, SLX4, SMAD1, SMARCC1, SMC1A, SMC2, SMC5, SMC6, SMPD2, SMYD5, SNF8,
SNRNP200, SNRPC, SNRPD1, SNRPD3, SNX8, SOCS1, SOD1, SOD2, SPAST, SPATA32, SPC24, SPP1, SPPL3, SPRR3, SPSB1, SPTLC2, SRCAP, SRF, SRFBP1, SRP14, SRP68, SRR, SRRM2, SRSF5, SSTR2,
STIP1, STK24, STK25, STX5, SUB1, SUGT1, SULT1A1, SUMO1, SUPT16H, SUPT20H, SUPT3H, SUPT4H1, SUPT5H, SUPT6H, SUPV3L1, SURF4, SWI5, SWT1, SYCP3, SYF2, SYT1, SYVN1, TADA1, TAF1, TAF12,
TAF13, TAF5, TAF7, TAF8, TAF9, TAFAZZIN, TAL1, TAOK1, TAOK2, TAP1, TBCE, TBL3, TCERG1, TCF12, TCIRG1, TCP1, TDP1, TEAD2, TEX10, TFF2, TFIP11, THOC2, THRB, TIMM50, TNK2,
TOM1, TOMM70, TOP1, TOP2A, TP53RK, TPI1, TPK1, TPP1, TPSAB1, TRAF3IP2, TRAPPC1, TRAPPC10, TRAPPC2L, TRAPPC3, TRAPPC5, TRAPPC6A, TRIAP1, TRIM24, TRIP4, TRIT1, TRL-AAG2-1, TRMT11, TRMT112, TRMT44, TRMT5,
TRPC3, TRPC4, TRR-ACG1-3, TRR-TCT2-1, TRRAP, TSEN54, TSR1, TTI1, TTI2, TTK, TTR, TUBGCP3, TXN2, TYR, TYW1, UBA1, UBA2, UBE2H, UBE2I, UBE2M, UBE2N, UBE2V2, UBE4B, UBP1, UBR1,
UBR2, UGP2, UGT1A1, UNG, UPF3A, URB1, URB2, URM1, USO1, USP18, USP39, USP7, UTP15, UTP18, UTP20, UTP23, UTP4, UTP6, UTS2R, VAC14, VANGL1, VCP, VPS18, VPS29, VPS4A,
VPS52, VPS53, VPS54, VPS72, VPS8, VSX2, VTA1, WDHD1, WDR12, WDR18, WDR36, WDR4, WDR5, WIPI1, WIPI2, XAB2, XBP1, XPC, XPO1, YAP1, YBX1, ZMPSTE24, ZNF410, ZNF73P, ZNF83,
ZPR1
